Gene set: Hantavirus pulmonary syndrome
Species: Homo sapiens
Database: Enrichr library Rare Diseases GeneRIF ARCHS4 Predictions
Set type: genes associated with a disease
Resource: https://www.ncbi.nlm.nih.gov/gene/about-generif

Genes (200):
SERPINB8, PXDC1, MOB3C, TICAM1, AMPD3, GBP2, STAT1, LACTB, TMEM63B, CLCF1, FURIN, SLC43A3, HEXB, RHOC, RAB35, FTL, PTGS2, CCRL2, SERPINB2, ISG15, IFIT3, FLVCR2, TNIP3, CXCL1, ACOD1,
STX11, RSAD2, ABCC1, SLC15A3, MYO1E, GRAMD1A, B4GALT5, MMP14, ADORA2A, CD80, TNFSF9, TNF, CTSL, SOCS3, RELB, MSC, TRIM25, MAP2K3, SIGLEC1, TMEM51, OAS3, TNFAIP8, MYH9, PLXND1, CCL3L3,
GNS, IFIT2, ATP13A3, CCL3, PLEKHM2, ARHGEF11, LILRB4, RNF19B, IER3, METRNL, ABTB2, CH507-9B2.1, CXCL2, MMP19, GRINA, IL6, IL1B, OASL, ANO6, HELZ2, PALM2AKAP2, PIM3, SRC, PARP12, LILRB2,
CCL3L1, OAS2, PDCD1LG2, PTX3, PDGFB, PML, ICAM1, NECTIN2, SLAMF7, MAPKAPK2, XXBAC-BPG116M5.17, MAN2B1, SPHK1, FNDC3B, NUCB1, CCL2, ZDHHC5, DRAM1, TRAF1, ENG, LAP3, COXFA4L3, SNX9, CXCL11, NFKBIE,
TNIP1, WDR1, SOCS1, INSIG1, DHX58, ANTXR2, CDKN1A, TPM4, KMO, GADD45B, GBP1, SZRD1, ELF4, IL15RA, EHD4, NEURL3, CREG1, TNFRSF1B, IFIH1, ZNFX1, CMPK2, TAP1, TMBIM1, CEBPB, RAB5C,
GPR84, ECE1, SQOR, DSE, CTSA, PI4K2B, LAMP1, CD40, MGAT1, RAB7B, MGAT4B, IL1RN, ADPRH, EPOP, IRAK2, GPR132, NIBAN2, CASP5, CD68, DUSP5, UBE2Z, IL27, ITGA5, CTSZ, CXCL8,
BATF2, ANXA5, CHMP4B, SPSB1, SDF4, RGL1, SQSTM1, IL10, ARHGAP31, CSF3, ABCD1, PLAUR, ATF5, FMNL3, PFKFB3, SLC2A6, C1QC, IRF7, RIGI, NFKB1, CCR5, NFKB2, SEC61A1, EHD1, TOM1,
NINJ1, BCL3, MYO9B, CXCL3, FOSL2, RASL11A, OGFR, NIPAL4, CD93, GRN, RIPK1, TRIP10, PVR, MX1, FCGRT, CD274, TNFAIP2, FFAR3, SBNO2, SOD2, ZC3H12A, SLAMF1, USP12, PTPN1, MVP
